TEAD3
Homo sapiens, miEAA, miRTarBase mature

microRNAs (12):
hsa-miR-26b-5p, hsa-miR-4722-5p, hsa-miR-4775, hsa-miR-129-5p, hsa-miR-6165, hsa-miR-3139, hsa-miR-4468, hsa-miR-8055, hsa-miR-590-3p, hsa-miR-28-5p, hsa-miR-4487, hsa-miR-708-5p
